GO term: SAM complex
Species: Schizosaccharomyces pombe
Database: Gene Ontology annotations
Description: A large complex of the mitochondrial outer membrane that mediates sorting of some imported proteins to the outer membrane and their assembly in the membrane; functions after import of incoming proteins by the mitochondrial outer membrane translocase complex.
Identifier: GO:0001401
Synonyms: mitochondrial sorting and assembly machinery complex; TOB complex
Parent terms: is a mitochondrial outer membrane translocase complex
Aspect: cellular component
Evidence codes: IBA biological aspect of ancestor; IEA electronic annotation

Genes annotated directly (4):
- mdm10 (Mdm10/Mdm12/Mmm1 complex subunit Mdm10): part of, IBA
- mtx1 (metaxin 1): part of, IEA; IBA
- mtx2 (metaxin 1): part of, IBA
- sam50 (sorting and assembly machinery complex subunit Sam50): part of, IBA
